# transferase activity, transferring alkyl or aryl (other than methyl) groups

Organism: Xenopus tropicalis
Source: Gene Ontology annotations
Aspect: molecular function
Evidence codes: IEA electronic annotation

Catalysis of the transfer of an alkyl or aryl (but not methyl) group from one compound (donor) to another (acceptor).

Genes annotated directly: enables, IEA (7):
- coq2 (coenzyme Q2 4-hydroxybenzoate polyprenyltransferase)
- cox10 (cytochrome c oxidase assembly factor heme A:farnesyltransferase COX10)
- dhdds (dehydrodolichyl diphosphate synthase subunit)
- fdft1 (farnesyl-diphosphate farnesyltransferase 1)
- fdps (farnesyl diphosphate synthase)
- nus1 (NUS1, dehydrodolichyl diphosphate synthase subunit)
- ubiad1 (UbiA prenyltransferase domain containing 1)

Further genes annotated to more specific terms (51):
- gstz1 (glutathione S-transferase zeta 1)
- ptar1 (protein prenyltransferase alpha subunit repeat containing 1)
- tyw2 (tRNA wybutosine-synthesizing protein 2)
- LOC496693
- gsta4 (glutathione S-transferase alpha 4)
- hpgds (hematopoietic prostaglandin D synthase)
- mgst2 (microsomal glutathione S-transferase 2)
- ltc4s.2 (leukotriene C4 synthase, gene 2)
- hmbs (hydroxymethylbilane synthase)
- dph1 (diphthamide biosynthesis 1)
- gsto2 (glutathione S-transferase omega 2)
- pdss1 (decaprenyl diphosphate synthase subunit 1)
- pggt1b (protein geranylgeranyltransferase type I, beta subunit)
- mgst1 (microsomal glutathione S-transferase 1)
- ggps1 (geranylgeranyl diphosphate synthase 1)
- ptges (prostaglandin E synthase)
- dtwd1 (DTW domain containing 1)
- tlr12 (toll-like receptor 12)
- mat2a (methionine adenosyltransferase II, alpha)
- LOC100496158 (glutathione S-transferase 3)
- alox5ap (arachidonate 5-lipoxygenase activating protein)
- gsto1 (glutathione S-transferase omega 1)
- mat1a (methionine adenosyltransferase I, alpha)
- fntb (farnesyltransferase, CAAX box, subunit beta)
- XB5796436 (provisional ortholog of microsomal glutathione S-transferase 3)
- srm (spermidine synthase)
- gstk1 (glutathione S-transferase kappa 1)
- dhps (deoxyhypusine synthase)
- LOC101730710 (glutathione S-transferase P 1)
- LOC100127860 (uncharacterized LOC100127860)
- trit1 (tRNA isopentenyltransferase 1)
- nans (N-acetylneuraminate synthase)
- gstp1 (glutathione S-transferase pi 1)
- ltc4s (leukotriene C4 synthase, gene 1)
- lancl1 (LanC like glutathione S-transferase 1)
- dtwd2 (DTW domain containing 2)
- rabggta (Rab geranylgeranyltransferase subunit alpha)
- LOC100498331 (glutathione S-transferase omega-1)
- sms (spermine synthase)
- gstt1 (glutathione S-transferase theta 1)
- pdss2 (decaprenyl diphosphate synthase subunit 2)
- rabggtb (Rab geranylgeranyltransferase subunit beta)
- agps (alkylglycerone phosphate synthase)
- tsr3 (TSR3, 20S rRNA accumulation, homolog (S. cerevisiae))
- mmab (metabolism of cobalamin associated B)
- fnta (farnesyltransferase, CAAX box, subunit alpha)
- mgst3 (microsomal glutathione S-transferase 3)
- LOC100490385 (glutathione S-transferase P 1)
- gstm1 (glutathione S-transferase mu 1)
- dph2 (diphthamide biosynthesis 2)
- gstt1l.2 (glutathione S-transferase theta 1 like gene 2)

Identifier: GO:0016765
Synonyms: transferase activity, transferring alkyl or aryl groups, other than methyl groups
Parent terms: is a transferase activity
Child terms with annotated genes: glutathione transferase activity (26); hydroxymethylbilane synthase activity (1); methionine adenosyltransferase activity (2); prenyltransferase activity (16); spermidine synthase activity (1); alkylglycerone-phosphate synthase activity (1); corrinoid adenosyltransferase activity (1); tRNA-uridine aminocarboxypropyltransferase activity (2); spermine synthase activity (1); deoxyhypusine synthase activity (1); N-acylneuraminate-9-phosphate synthase activity (1); tRNA dimethylallyltransferase activity (1); 2-(3-amino-3-carboxypropyl)histidine synthase activity (2); tRNA 4-demethylwyosine alpha-amino-alpha-carboxypropyltransferase activity (1); rRNA small subunit aminocarboxypropyltransferase activity (1)
